Gene set: VMRCRCW
Species: Homo sapiens
Database: Harmonizome dataset CCLE Cell Line Gene Mutation Profiles
Description: A immortal human kidney-derived cell line cell that has the characteristics: Human renal cell carcinoma cell line. TKG0447(Deposited from Tohoku Univ.). (Cell Line Ontology, CLO_0050893)
Set type: cell line
Association: gene-cell line associations by mutation of gene in cell line
Measurement: gene mutation by hybrid capture sequencing

Genes (89):
AAK1 ADAM17 ADAM28 AKAP12 AKAP9 ALPK2 ALPK3 ALS2 ARFGEF1 BAP1 BCR CLTCL1 CNTN5 CNTRL COQ8A CREB3L2 CSF1R CYP27B1 DAPK2 DGKB DST DYRK1A EDN1 EIF4E ELK1
ELL EPHA6 ETV1 EXT1 FANCC FGFR3 FLI1 FN1 GRIA3 GUCY2C IGF1R IL1RN ILK INHBA ITPR2 KLK7 LCP1 MAML3 MAP3K1 MAP3K14 MAP3K5 MAST2 MECOM MKRN3 MLH1
MMP1 MSH3 MYO18B NCAM1 NCOA3 NEK3 NOTCH4 NPM1 NPR1 NR1H2 PAX3 PDE4DIP PGR PIK3C2G PIK3CD PRKDC PRKG2 PTPN22 RANBP17 RBPJ RECQL4 RICTOR RIF1 SIRAL2 SLC60A1
SNX19 SP140 STK10 STK25 STK31 TG TGFBR2 TLK1 TNRC6B TP63 TPO TTN VEGFC VHL
